Set: foot
Species: Homo sapiens
Database: Harmonizome dataset GeneRIF Biological Term Annotations
Description: 1: The terminal part of the vertebrate leg upon which an individual stands. 2: An invertebrate organ of locomotion or attachment; especially: a ventral muscular surface or process of a mollusk. (BRENDA Tissue and Enzyme Source Ontology, BTO_0000476)
Set type: biological term
Association: gene-biological term associations from literature-supported statements describing functions of genes
Measurement: association by literature curation

Genes (53):
- ADIPOQ (adiponectin, C1Q and collagen domain containing)
- AGER (advanced glycosylation end-product specific receptor)
- APOA1 (apolipoprotein A1)
- BSCL2 (BSCL2 lipid droplet biogenesis associated, seipin)
- CALCA (calcitonin related polypeptide alpha)
- CD200 (CD200 molecule)
- CKAP4 (cytoskeleton associated protein 4)
- COL17A1 (collagen type XVII alpha 1 chain)
- CRK (CRK proto-oncogene, adaptor protein)
- CRKL (CRK like proto-oncogene, adaptor protein)
- CRP (C-reactive protein)
- DAG1 (dystroglycan 1)
- DDN (dendrin)
- DEFB4A (defensin beta 4A)
- DLX5 (distal-less homeobox 5)
- DPP4 (dipeptidyl peptidase 4)
- F13A1 (coagulation factor XIII A chain)
- HSPA1B (heat shock protein family A (Hsp70) member 1B)
- HSPA1L (heat shock protein family A (Hsp70) member 1 like)
- IFNA1 (interferon alpha 1)
- IL17F (interleukin 17F)
- IL6 (interleukin 6)
- IL7 (interleukin 7)
- KRIT1 (KRIT1 ankyrin repeat containing)
- LEP (leptin)
- LEPR (leptin receptor)
- LPA (lipoprotein(a))
- MET (MET proto-oncogene, receptor tyrosine kinase)
- MMP9 (matrix metallopeptidase 9)
- MPZ (myelin protein zero)
- NOS3 (nitric oxide synthase 3)
- NPHS1 (NPHS1 adhesion molecule, nephrin)
- NPHS2 (NPHS2 stomatin family member, podocin)
- OPRM1 (opioid receptor mu 1)
- PDLIM2 (PDZ and LIM domain 2)
- PEPD (peptidase D)
- PLEKHH2 (pleckstrin homology, MyTH4 and FERM domain containing H2)
- PON1 (paraoxonase 1)
- PRDX6 (peroxiredoxin 6)
- RETN (resistin)
- SELPLG (selectin P ligand)
- TCF7L2 (transcription factor 7 like 2)
- TGFB1 (transforming growth factor beta 1)
- TGFB2 (transforming growth factor beta 2)
- TGFB3 (transforming growth factor beta 3)
- TGFBR1 (transforming growth factor beta receptor 1)
- TGFBR2 (transforming growth factor beta receptor 2)
- TIMP3 (TIMP metallopeptidase inhibitor 3)
- TNFRSF11B (TNF receptor superfamily member 11b)
- TNFSF10 (TNF superfamily member 10)
- TP63 (tumor protein p63)
- VEGFA (vascular endothelial growth factor A)
- VWF (von Willebrand factor)
